Organism: Homo sapiens
Source: Harmonizome dataset Pathway Commons Protein-Protein Interactions
Set type: interacting protein
Association: protein-protein associations from low-throughput or high-throughput protein-protein interaction data
Measurement: association by data aggregation

Genes (11):
B3GAT1, CD74, CD82, HLA-DMB, HLA-DOA, HLA-DRA, HLA-DRB1, MBP, RUNX1, U2AF2, UBC

Gene set: HLA-DMA
major histocompatibility complex, class II, DM alpha. HLA-DMA belongs to the HLA class II alpha chain paralogues. This class II molecule is a heterodimer consisting of an alpha (DMA) and a beta chain (DMB), both anchored in the membrane. It is located in intracellular vesicles. DM plays a central role in the peptide loading of MHC class II molecules by helping to release the CLIP molecule from the peptide binding site. Class II molecules are expressed in antigen presenting cells (APC: B lymphocytes, dendritic cells, macrophages). The alpha chain is approximately 33-35 kDa and its gene contains 5 exons. Exon one encodes the leader peptide, exons 2 and 3 encode the two extracellular domains, exon 4 encodes the transmembrane domain and the cytoplasmic tail. [provided by RefSeq, Jul 2008] (NCBI Entrez Gene Database, 3108)
Link: http://www.ncbi.nlm.nih.gov/gene/3108
